GAGE2D (Homo sapiens): relations recorded in curated interaction databases

GAGE2D interacts with DDX52 (BioGRID) [PMID 33961781]; DIDO1 (BioGRID) [PMID 33961781]; DPP9 (BioGRID) [PMID 33961781]; EHMT1 (BioGRID) [PMID 33961781]; EHMT2 (BioGRID) [PMID 33961781]; ESCO2 (BioGRID) [PMID 33961781]; ESF1 (BioGRID) [PMID 33961781]; EXOC3L2 (BioGRID) [PMID 32296183]; GAGE1 (BioGRID) [PMID 33961781]; GAGE12F (BioGRID) [PMID 33961781]; GAGE12G (BioGRID) [PMID 33961781]; GAGE12I (BioGRID) [PMID 33961781]; GAGE7 (BioGRID) [PMID 33961781]; GMCL1 (IntAct/BioGRID) [PMID 25416956, 32296183, 33961781]; GMCL2 (IntAct/BioGRID) [PMID 16189514, 25416956]; GTF2F2 (BioGRID) [PMID 33961781]; GTPBP4 (BioGRID) [PMID 33961781]; HABP4 (BioGRID) [PMID 33961781]; KCTD6 (BioGRID) [PMID 33961781]; LENG1 (BioGRID) [PMID 33961781]; LSG1 (BioGRID) [PMID 33961781]; LSM14A (BioGRID) [PMID 33961781]; MAP9 (BioGRID) [PMID 33961781]; NSRP1 (BioGRID) [PMID 33961781]; PIH1D1 (BioGRID) [PMID 28515276].
GAGE2D interacts with PLEKHF2 (BioGRID) [PMID 32296183]; PPIB (BioGRID) [PMID 30021884]; PRPF38A (BioGRID) [PMID 33961781]; PRRC2A (BioGRID) [PMID 33961781]; PSMB5 (BioGRID) [PMID 32296183]; SPATS2 (BioGRID) [PMID 33961781]; TJP2 (BioGRID) [PMID 33961781]; TOP3B (BioGRID) [PMID 33961781]; USP36 (BioGRID) [PMID 33961781]; UTP11 (BioGRID) [PMID 33961781]; WDR46 (BioGRID) [PMID 33961781]; WIZ (BioGRID) [PMID 33961781]; ZC3H13 (BioGRID) [PMID 33961781]; ZC3H4 (BioGRID) [PMID 33961781]; ZNF644 (BioGRID) [PMID 33961781]; ZNHIT3 (BioGRID) [PMID 33961781].